# short QT syndrome

Organism: Drosophila melanogaster
Source: Alliance of Genome Resources disease annotations
Evidence codes: IEA electronic annotation

A heart conduction disease that is characterized by heart arrhythmia defined as a short QT interval on an EKG (less than 300 ms) that does not significantly change with heart rate, tall and peaked T waves, and a structurally normal heart.

Associated genes (4):
- Ae2 (Anion exchanger 2): implicated via orthology, IEA based on SLC4A3 (Hsa), slc4a3 (Dre)
- sei (seizure): implicated via orthology, IEA based on KCNH2 (Hsa), Kcnh2 (Mmu), kcnh6a (Dre)
- Irk2 (Inwardly rectifying potassium channel 2): implicated via orthology, IEA based on KCNJ2 (Hsa)
- Irk1 (Inwardly rectifying potassium channel 1): implicated via orthology, IEA based on KCNJ2 (Hsa)

Identifier: DOID:0050793
Parent terms: is a heart conduction disease; is a syndrome; is a Cardiac Arrhythmias
